Drugs and their targets in the Therapeutic Target Database (DSigDB)
Organism: Homo sapiens

4-Morpholin-4-yl-chromen-2-one: inhibitor of PRKDC
CHEMBL175510: inhibitor of PRKDC
CHEMBL221409: inhibitor of PRKDC
CHEMBL179635: inhibitor of PRKDC
AGN-PC-00C2AX: inhibitor of PRKDC
AGN-PC-00DBUC: inhibitor of PRKDC
503468-95-9: inhibitor of PRKDC
CHEMBL179168: inhibitor of PRKDC
CHEMBL367537: inhibitor of PRKDC
CHEMBL223775: inhibitor of PRKDC
CHEMBL176325: inhibitor of PRKDC
CHEMBL362729: inhibitor of PRKDC
CHEMBL436080: inhibitor of PRKDC
CHEMBL198675: inhibitor of PRKDC
CHEMBL224827: inhibitor of PRKDC
CHEMBL176114: inhibitor of PRKDC
CHEMBL361608: inhibitor of PRKDC
CHEMBL105521: inhibitor of PRKDC
CHEMBL222765: inhibitor of PRKDC
CHEMBL177241: inhibitor of PRKDC
CHEMBL186048: inhibitor of PRKDC
CHEMBL223436: inhibitor of PRKDC
CHEMBL223034: inhibitor of PRKDC
CHEMBL222545: inhibitor of PRKDC
CHEMBL222180: inhibitor of PRKDC
CHEMBL367468: inhibitor of PRKDC
CHEMBL179641: inhibitor of PRKDC
CHEMBL426099: inhibitor of PRKDC
CHEMBL200340: inhibitor of PRKDC
CHEMBL225609: inhibitor of PRKDC
CHEMBL225150: inhibitor of PRKDC
CHEMBL369452: inhibitor of PRKDC
CHEMBL360183: inhibitor of PRKDC
CHEMBL200517: inhibitor of PRKDC
CHEMBL105256: inhibitor of PRKDC
CHEMBL179640: inhibitor of PRKDC
CHEMBL175459: inhibitor of PRKDC
CHEMBL374133: inhibitor of PRKDC
CHEMBL200685: inhibitor of PRKDC
CHEMBL222745: inhibitor of PRKDC
